GO term: L-alanine:oxo-acid transaminase activity
Species: Macaca mulatta
Database: Gene Ontology annotations
Description: Catalysis of the reaction: L-alanine + a 2-oxocarboxylate = an L-alpha-amino acid + pyruvate.
Identifier: GO:0047635
Synonyms: alanine-oxo-acid aminotransferase activity
Parent terms: is a amino acid transaminase activity
Child terms with annotated genes: L-alanine:2-oxoglutarate transaminase activity (2); L-serine:pyruvate transaminase activity (1); L-alanine:glyoxylate transaminase activity (2)
Aspect: molecular function
Evidence codes: IEA electronic annotation

Genes annotated directly (1):
- AGXT (alanine--glyoxylate aminotransferase): enables, IEA

Further genes annotated to more specific terms (3):
GPT, GPT2, AGXT2
